Relations of Homo sapiens OR52B2 in curated interaction databases, through Pathway Commons

OR52B2 interacts with C1orf198 (BioGRID) [PMID 33961781]; CAB39 (BioGRID) [PMID 33961781]; FAM81A (BioGRID) [PMID 33961781]; ITIH2 (BioGRID) [PMID 33961781]; KCMF1 (BioGRID) [PMID 33961781]; KDM3B (BioGRID) [PMID 33961781]; NDE1 (BioGRID) [PMID 33961781]; NHERF2 (BioGRID) [PMID 33961781]; OR5C1 (BioGRID) [PMID 33961781]; PCCA (BioGRID) [PMID 33961781]; PCCB (BioGRID) [PMID 33961781]; PTX3 (BioGRID) [PMID 33961781]; TSPAN10 (BioGRID) [PMID 33961781]; ZNF444 (BioGRID) [PMID 33961781]; ZNF627 (BioGRID) [PMID 33961781]; ZNF699 (BioGRID) [PMID 33961781]; ZNF709 (BioGRID) [PMID 33961781]; ZNF852 (BioGRID) [PMID 33961781].